Gene list: NITAZOXANIDE CTD 00001911
Species: Homo sapiens
Database: Enrichr library DSigDB
Set type: genes related to a drug: targets, kinase assay hits, perturbation signatures and literature links
Resource: http://tanlab.ucdenver.edu/DSigDB/DSigDBv1.0/

Genes (28):
DRD1, HCRTR1, VDR, SLC6A3, SMN1, NPC1, KCNQ1, TSHR, DRD2, CYP3A4, AR, IFNA2, PKM, AHR, SLC12A5, ATF4, OXTR, EIF2AK2, ESR1, NPSR1, NFE2L2, HSPB1, MAPT, PADI4, SMN2,
MCOLN3, EIF2A, CYP19A1
